Disease: glycogen storage disease IV
Species: Xenopus laevis
Database: Alliance of Genome Resources disease annotations
Description: A glycogen storage disease that has material basis in homozygous or compound heterozygous mutation in the GBE1 gene, which encodes the glycogen branching enzyme, on chromosome 3p12.
Identifier: DOID:2750
Synonyms: amylopectinoses; amylopectinosis; Andersen's Disease; Andersen Disease; Brancher deficiencies; Brancher Deficiency
Parent terms: is a autosomal recessive disease; is a glycogen storage disease
Evidence codes: IEA electronic annotation

Associated genes (2):
- gbe1.L (glucan (1,4-alpha-), branching enzyme 1 L homeolog): implicated via orthology, IEA based on GBE1 (Hsa)
- gbe1.S (glucan (1,4-alpha-), branching enzyme 1 S homeolog): implicated via orthology, IEA based on GBE1 (Hsa)
